Transcription factor: HOMEZ (homeobox and leucine zipper encoding)
Species: Homo sapiens
Database: ChEA3 tissue library, other lower GI
Content: genes co-expressed with the factor in samples of this tissue

Co-expressed genes (300):
TBP, PEX7, MT1E, NMRK1, CDH18, MT1F, DCAF6, BNIP3, RP11-388M20.7, UNGP1, CCDC110, MT1M, MT1G, MIGA1, STK32A, CXCL17, DLGAP1, SEC11C, DUSP4, VCF1, ZNF616, TMEM154, MPP4, THAP5, BRAFP1,
IFT81, AGBL3, MT1X, CECR2, C11orf52, RPF2, RAD9B, MT1L, RP11-362F19.2, FAR2P3, PERM1, FAM177A1, AC009299.5, CAMP, OR7A17, COA5, RP11-49C9.2, GTF3C6, IFT74, CAMKMT, AC008686.1, ZNF486, RAB11A, MT1H, ZSCAN16,
KRT8P49, WDR53, CHCHD7, PSTK, TPD52L1, GLYATL3, LIMS3, TSTD2, ILDR1, STAU2, AC009237.11, ZNF439, OR7C1, RPSAP11, GTF2IP23, GPR75, XXBAC-BPG181M17.5, DBR1, TMSB4XP2, ZNF681, GTF2E1, HOXB5, ASB14, ZNF677, ZNF208,
ZNF582, RP11-1217F2.1, RIMBP2, FBXW7, TLR5, JHY, ZNF708, PCDHB9, LANCL3, MTBP, GPALPP1, AASDH, KIF3A, RPS18P1, GTSF1, KBTBD3, ARL6IP6, ZNF419, RP11-460N20.4, C18orf32, RP11-313J2.1, MCTS2, ICA1, AC136289.1, MAFIP,
TRBV28, MTFMT, SCGB1D4, ZCCHC2, LEO1, RP11-49K24.5, RIMS2, MTA3, ZNF568, FAM151B, OR5G3, SYTL3, MTND4P29, SCGB2A1, TLR6, TRIM75, HMGB1P29, NOSTRIN, RP11-439E19.6, GAPDHP28, DCLRE1C, RP11-712B9.5, RP11-318A15.7, PREPL, EEF1E1,
GAD1, RLIG1, RP11-762H8.2, PEX11A, EXOC5P1, TRAPPC2B, AGPAT5, AIMP1, UBE2N, RP11-231P20.2, LA16C-306E5.1, ELOC, HOXB1, IER3IP1, AP005901.1, LACTB2, ATP6V1G1, KCNJ14, RGS20, LIMS4, FICD, FYB2, RBM43, TVP23CP1, SKIDA1,
RWDD3, PLAAT3, AP1S3, RP11-504G3.4, MT2A, RP5-994D16.12, ZNF790, SCGB1D2, PDLIM1P4, SLC30A2, UPK1B, FXYD4, MPZL3, FAAH2, CACYBP, ARG2, ZNF528, NEK1, RP11-609L3.1, GTF2F2, TRIML2, DYNC1I1, MTND1P22, NAPG, RP11-597D13.7,
IRAK1BP1, MFHAS1, MINDY2, MKRN2OS, CTD-2017C7.3, SAYSD1, NACAP8, CYB5B, CTD-2515H24.1, GTF2H5, GNRH1, FBXL2, A2ML1, RPS26P47, AMN1, RPL21P11, FAM9C, PNPT1, OTUD6B, RP11-14C10.2, RP11-428P16.2, PHYHIPL, METAP1, BET1, SLC25A48,
RNF144B, ACSBG1, ZNF578, MIX23, SCLT1, DEFB1, DDX11L5, ACRV1, RPL7P46, CA15P2, TOB1, TLCD5, TMED3, AC005822.1, ABCG1, RP11-813P10.2, RORC, RP11-2H8.3, TUBGCP5, KRT18P3, PLEKHD1, DUOXA1, CDK5RAP1, AC005336.5, TTC9,
RP11-83A24.1, ZNF662, TUBB4BP2, EVA1A, ZC3HAV1, CTCFL, GALR3, POU4F3, RPL7P23, AC005086.3, MIA-RAB4B, PROSER2, ZMYM5, ZNF737, ZNF750, CTD-2008P7.5, GAPDHP58, PSMD8P1, ANKRD7, SH2D1B, CEP83, THNSL1, AKAP5, FAM76A, ASZ1,
ELMOD1, GDF15, ZNF626, MGST1, ANKRD49, KRT8P37, GLRX2, CEP112, ZNF321P, PCDH17, RPS23P6, METTL14, RP11-544A12.5, ALDH6A1, RINL, CLEC4E, APOOL, NKAPD1, SLPI, EIF4EP2, HNRNPA3P5, CAPZA3, POLR3GP1, KRT18P47, SUMO2P10,
DAND5, SEC62, ORMDL2, CCT6A2P, LRRC26, ZFP82, THAP6, CKMT2, C2CD4B, ABCD1P2, ZNF619, CNOT11, CLCF1, FKBP4P6, DDX52, MTND6P22, HERC2P8, GEMIN2, ATP2B2, RPL12P33, LARGE2, SUPT20HL1, ISG20, GAPDHP29, DHRS13
